Organism: Homo sapiens
Source: Enrichr library Orphanet Augmented 2021
Set type: genes associated with a disease
Resource: http://www.orphadata.org/

Genes (102):
- ARHGAP11A (Rho GTPase activating protein 11A)
- BUB1B (BUB1 mitotic checkpoint serine/threonine kinase B)
- CBX2 (chromobox 2)
- CBX3 (chromobox 3)
- CCNA2 (cyclin A2)
- CCNB1 (cyclin B1)
- CCT2 (chaperonin containing TCP1 subunit 2)
- CCT3 (chaperonin containing TCP1 subunit 3)
- CCT4 (chaperonin containing TCP1 subunit 4)
- CCT5 (chaperonin containing TCP1 subunit 5)
- CCT6A (chaperonin containing TCP1 subunit 6A)
- CCT7 (chaperonin containing TCP1 subunit 7)
- CCT8 (chaperonin containing TCP1 subunit 8)
- CDC20 (cell division cycle 20)
- CDC25A (cell division cycle 25A)
- CDC45 (cell division cycle 45)
- CDCA5 (cell division cycle associated 5)
- CDCA8 (cell division cycle associated 8)
- CDK1 (cyclin dependent kinase 1)
- CENPH (centromere protein H)
- CSE1L (chromosome segregation 1 like)
- DHX9 (DExH-box helicase 9)
- DKC1 (dyskerin pseudouridine synthase 1)
- DSCC1 (DNA replication and sister chromatid cohesion 1)
- EIF3B (eukaryotic translation initiation factor 3 subunit B)
- FANCI (FA complementation group I)
- FEN1 (flap structure-specific endonuclease 1)
- GART (phosphoribosylglycinamide formyltransferase, phosphoribosylglycinamide synthetase, phosphoribosylaminoimidazole synthetase)
- HDAC2 (histone deacetylase 2)
- HNRNPA1 (heterogeneous nuclear ribonucleoprotein A1)
- HNRNPA2B1 (heterogeneous nuclear ribonucleoprotein A2/B1)
- HNRNPA3 (heterogeneous nuclear ribonucleoprotein A3)
- HNRNPAB (heterogeneous nuclear ribonucleoprotein A/B)
- HNRNPC (heterogeneous nuclear ribonucleoprotein C)
- HNRNPD (heterogeneous nuclear ribonucleoprotein D)
- HNRNPK (heterogeneous nuclear ribonucleoprotein K)
- HNRNPM (heterogeneous nuclear ribonucleoprotein M)
- HNRNPR (heterogeneous nuclear ribonucleoprotein R)
- HNRNPU (heterogeneous nuclear ribonucleoprotein U)
- HSP90AB1 (heat shock protein 90 alpha family class B member 1)
- HSPD1 (heat shock protein family D (Hsp60) member 1)
- ILF2 (interleukin enhancer binding factor 2)
- ILF3 (interleukin enhancer binding factor 3)
- KHDRBS1 (KH RNA binding domain containing, signal transduction associated 1)
- KIF11 (kinesin family member 11)
- KIF2C (kinesin family member 2C)
- KIF4A (kinesin family member 4A)
- KIFC1 (kinesin family member C1)
- KPNA2 (karyopherin subunit alpha 2)
- KPNB1 (karyopherin subunit beta 1)
- LMNB2 (lamin B2)
- MCM2 (minichromosome maintenance complex component 2)
- MCM3 (minichromosome maintenance complex component 3)
- MCM4 (minichromosome maintenance complex component 4)
- MCM6 (minichromosome maintenance complex component 6)
- MCM7 (minichromosome maintenance complex component 7)
- MIS18A (MIS18 kinetochore protein A)
- NASP (nuclear autoantigenic sperm protein)
- NCAPD2 (non-SMC condensin I complex subunit D2)
- NCAPG (non-SMC condensin I complex subunit G)
- NCAPG2 (non-SMC condensin II complex subunit G2)
- NDC1 (NDC1 transmembrane nucleoporin)
- NOLC1 (nucleolar and coiled-body phosphoprotein 1)
- NONO (non-POU domain containing octamer binding)
- NPM1 (nucleophosmin 1)
- NUCLEOLIN (nucleolin multifunctional protein)
- NUF2 (NUF2 component of NDC80 kinetochore complex)
- PA2G4 (proliferation-associated 2G4)
- PAICS (phosphoribosylaminoimidazole carboxylase and phosphoribosylaminoimidazolesuccinocarboxamide synthase)
- PARP1 (poly(ADP-ribose) polymerase 1)
- PCNA (proliferating cell nuclear antigen)
- PLK4 (polo like kinase 4)
- PPIA (peptidylprolyl isomerase A)
- PPM1G (protein phosphatase, Mg2+/Mn2+ dependent 1G)
- PTBP1 (polypyrimidine tract binding protein 1)
- RAD54L (RAD54 like)
- RAN (RAN, member RAS oncogene family)
- RANBP1 (RAN binding protein 1)
- RBMX (RNA binding motif protein X-linked)
- RFC3 (replication factor C subunit 3)
- RRM1 (ribonucleotide reductase catalytic subunit M1)
- SAE1 (SUMO1 activating enzyme subunit 1)
- SERBP1 (SERPINE1 mRNA binding protein 1)
- SET (SET nuclear proto-oncogene)
- SNRNP200 (small nuclear ribonucleoprotein U5 subunit 200)
- SRSF1 (serine and arginine rich splicing factor 1)
- SSRP1 (structure specific recognition protein 1)
- SUPT16H (SPT16 homolog, facilitates chromatin remodeling subunit)
- SYNCRIP (synaptotagmin binding cytoplasmic RNA interacting protein)
- TARDBP (TAR DNA binding protein)
- TCP1 (t-complex 1)
- TIMELESS (timeless circadian regulator)
- TRAIP (TRAF interacting protein)
- TUBA1B (tubulin alpha 1b)
- TUBB (tubulin beta class I)
- TYMS (thymidylate synthetase)
- VCP (valosin containing protein)
- WDHD1 (WD repeat and HMG-box DNA binding protein 1)
- XRCC5 (X-ray repair cross complementing 5)
- XRCC6 (X-ray repair cross complementing 6)
- ZWILCH (zwilch kinetochore protein)
- ZWINT (ZW10 interacting kinetochore protein)

Gene set: Inclusion body myopathy with Paget disease of bone and frontotemporal dementia ORPHA:52430
